Organism: Rattus norvegicus
Source: Rat Genome Database disease ontology annotations
Evidence codes: ISO sequence orthology

Genes annotated directly (1):
- Arl13b (ARF like GTPase 13B): ISO from CTD; ISO from OMIM; ISO from ClinVar PMID:16199547; 1 more

Disease: Joubert syndrome 8
A Joubert syndrome that has material basis in mutation in the ARL13B gene on chromosome 3q11.1-q11.2.
Identifier: DOID:0111003
Synonyms: ARL13B-RELATED CONDITION; JBTS8
Parent terms: is a Joubert syndrome; is a Hereditary Eye Diseases
